Gene set: SIAH1
Species: Homo sapiens
Database: Harmonizome dataset NURSA Protein-Protein Interactions
Description: siah E3 ubiquitin protein ligase 1. This gene encodes a protein that is a member of the seven in absentia homolog (SIAH) family. The protein is an E3 ligase and is involved in ubiquitination and proteasome-mediated degradation of specific proteins. The activity of this ubiquitin ligase has been implicated in the development of certain forms of Parkinson's disease, the regulation of the cellular response to hypoxia and induction of apoptosis. Alternative splicing results in several additional transcript variants, some encoding different isoforms and others that have not been fully characterized. [provided by RefSeq, Jul 2008] (NCBI Entrez Gene Database, 6477)
Link: http://www.ncbi.nlm.nih.gov/gene/6477
Set type: interacting protein
Association: protein-protein associations by co-occurrence of proteins in complexes recovered using IP-MS
Measurement: protein complex by immuno-precipitation followed by mass spectrometry

Genes (1):
OGDH
